microtubule organizing center
Homo sapiens, Harmonizome dataset LOCATE Curated Protein Localization Annotations

An intracellular structure that can catalyze gamma-tubulin-dependent microtubule nucleation and that can anchor microtubules by interacting with their minus ends, plus ends or sides. (Gene Ontology, GO_0005815)

Link: http://locate.imb.uq.edu.au/searchpages/HumanGO:0005815.shtml
Set type: cellular component
Association: protein-cellular component associations from low-throughput or high-throughput protein localization assays
Measurement: association by data aggregation

Genes (124):
PCGF5 SPATC1 CDH23 FAM186B DCTN1 KATNB1 CNTRL PLK2 PTP4A1 BNC1 PARG PPP4R2 PLK1 CEP57 CENPH MTM1 NDE1 DCTN3 CKAP5 HAUS1 PCNT AURKA TUBGCP5 CSNK1E CENPE
GDI2 CEP192 RNF19A PSEN1 MAP3K11 MARK4 AURKB TUBGCP6 LATS1 PROCR AKAP9 CEP350 SAC3D1 RANBP1 MAD1L1 CETN2 DLGAP5 CCNB1 CEP131 PPP4R1 YPEL1 AURKC KATNA1 CDC16 TUBD1
NPM1 AJUBA CDC20 HMMR ESPL1 THAP6 ERGIC1 BRCA1 PLK4 CEP152 DISC1 CCT5 CSNK1D MEX3B TUBGCP4 CHEK2 TUBGCP2 TACC1 CTAG2 KIF11 TACC3 ALMS1 BBS4 PRKAR2B CSNK1A1
TACC2 INCENP CD99L2 CCNA2 NIN PARP3 NUDT21 AKAP11 CDC14A PML TTC8 ID1 TUBE1 CAMK2A RABGAP1 EPB41 PDE4D YPEL2 CLASP1 CEP250 RAPGEF3 KIF15 NRAP CDK1 CEP70
CPAP NUP85 PLK3 CRMP1 PAFAH1B1 PCM1 CDK5RAP2 SDCCAG8 PPP4C CTAG1B GIMAP5 PDE4DIP CETN1 MACROH2A1 NDEL1 INTS7 CETN3 FSD1 CDC25B MAPRE2 BIRC5 ANK1 SPAST ARL2BP
